GO term: regulation of cell septum assembly
Species: Escherichia coli K-12
Database: Gene Ontology annotations
Description: Any process that modulates the frequency, rate or extent of cell septum assembly.
Identifier: GO:1901891
Parent terms: is a regulation of cytokinetic process; is a regulation of cellular component biogenesis; is a regulation of cellular component organization
Regulates: regulates cell septum assembly
Child terms with annotated genes: regulation of division septum assembly (2); negative regulation of cell septum assembly (1)
Aspect: biological process
Evidence codes: IEA electronic annotation

Genes annotated directly (1):
- minC (Z-ring positioning protein MinC): involved in, IEA

Further genes annotated to more specific terms (2):
slmA, minE
